Adult Anaplastic Large Cell Lymphoma
Homo sapiens, Enrichr library DisGeNET

Set type: genes associated with a disease
Resource: https://www.disgenet.org

Genes (12):
- BSG (basigin (Ok blood group))
- NPM1 (nucleophosmin 1)
- EBI3 (Epstein-Barr virus induced 3)
- CKAP4 (cytoskeleton associated protein 4)
- ALK (ALK receptor tyrosine kinase)
- TP63 (tumor protein p63)
- PDLIM2 (PDZ and LIM domain 2)
- RPE65 (retinoid isomerohydrolase RPE65)
- CEBPB (CCAAT enhancer binding protein beta)
- UVRAG (UV radiation resistance associated)
- IL18R1 (interleukin 18 receptor 1)
- TNFRSF8 (TNF receptor superfamily member 8)
